# hiv

Organism: Homo sapiens
Source: Harmonizome dataset GAD Gene-Disease Associations
Set type: disease
Association: gene-disease associations curated from genetic association studies
Measurement: genetic association by data aggregation from genome-wide association and other genetic association studies

Genes (189):
CYP3A4, IL18, PLA2G4B, CXCL2, TRAF4, PLA2G2E, CX3CR1, FCGR2A, HLA-DQB1, PIK3CB, TLR7, MAPK11, NOX5, HLA-DRB1, VCAM1, PLA2G2D, NCF2, ROCK2, HLA-E, PIK3R5, CXCL14, CCR6, CCR2, SERPINA1, CCL23,
IRAK2, PLCG2, UGT1A1, CXCL10, CCL1, PIK3CG, TRAF6, PIK3CD, ACE, PLA2G2A, PLA2G4C, P2RY2, IFNG, NOS3, CXCL3, CCL4, APOBEC3B, CD209, TNFRSF8, NRAS, RAC2, FASLG, PLCD4, CXCL11, CCR7,
PLCB3, IL2, NOS2, RHOA, MAPK9, TLR4, BTK, ICAM1, PIK3R1, PLCD3, NFKBIE, CXCL13, DEFB1, IL6, CLEC4M, ROCK1, CCR1, IL1A, PTK2B, PLCG1, PAK1, HCK, PLCD1, MBL2, HLA-DMA,
CSK, PLA2G3, AKT3, DEFA4, PTK2, CCL7, RHOC, IL10RA, CXCR2, TNFSF10, MAPK14, CXCL8, TLR2, TRAF3, IL10, BMX, PIK3CA, IL1B, CTSG, HLA-DQA1, FPR1, TAP2, TRAF2, SDCCAG8, MAPK10,
AKT2, CCR3, CXCR6, CCRL2, DUOX1, PLCE1, CDC42, AZU1, CCR9, HLA-B, NFKBIB, CYBB, CCL24, NOX1, P2RY1, PLCB1, TLR3, CCL13, LYN, DUOXA1, CCL8, CYP2C19, HLA-C, ABL1, YES1,
TEC, CCL5, NFKBIA, IRAK1, KRAS, TNFRSF1A, CCR5, ABCB1, KARS1, CXCL12, CYP3A5, NOX3, CYP2B6, IFNL3, APOBEC3G, MAPK1, CCL3L1, CCL2, SLC26A4, TRAF1, MAPK8, PAK2, RHOG, IL17C, SPP1,
CCL3, CHUK, FGR, ACKR3, ZAP70, TLR8, FYN, APOE, IL4R, TNF, LCK, TRAF5, DUOX2, NCF4, CCL11, IKBKB, FAS, SLAIN2, IL4, MAPK13, IRAK4, KIR3DL1, AKT1, HLA-G, TGFB1,
CXCR4, PLCB4, CCL26, POSTN, PLA2G2F, NOS1, NOX4, RAC1, TLR5, SRC, PLCB2, TLR9, HLA-A, PLA2G4A
